ZNF407 (zinc finger protein 407)
Homo sapiens, ChEA3 tissue library, fibroblast

Content: genes co-expressed with the factor in samples of this tissue

Co-expressed genes (300):
RP1-196A12.1, ABC8-43014700C16.1, NIFKP9, IL17C, FAM204BP, NDUFB4P8, AC074338.4, CTC-412M14.5, CNNM1, RP11-420K14.6, HELQ, RP11-616K22.1, RP11-629O1.4, HMGB1P24, MED13P1, ZNF322P1, BRI3BPP1, RP11-252I14.2, RP11-525G12.1, TTC21A, MT1DP, GFM1, RPL5P4, CDK15, GTF2IP23,
ZNF335, LINC01556, RP11-689J19.1, RP11-369K16.1, OR7E24, AC007394.3, SP140L, CTD-2370N5.3, SYCP2, OR7E35P, IGIP, RP11-401L13.4, RP1-37M3.8, TAF1A, ZNF34, RP11-681H10.1, LAMTOR5P1, MST1R, CTC-471F3.5, MEMO1P3, AGAP4, OSBPL11, RPL36AP13, RP11-404P21.9, CCDC39,
NF1, AGAP10P, YTHDC2, PGGT1B, ANKRD36, SEC24D, RP11-474D14.2, SPATA1, SEPTIN7P5, CEP97, OVCH1, RPL23AP50, MCOLN3, TBC1D24, AGAP7P, ZNF251, ZSCAN29, FAM199X, RP11-756A22.7, RPP14, GNRH1, SEC24B, SLC39A10, DIPK2A, LRRFIP2,
TFF2, ZNF410, RP11-848G14.2, CHD2, PAIP1P1, SCUBE3, RPL7P55, ANP32BP3, SMC5, NSUN4, UBA6, GRIK2, MED23, HECTD4, MYRIP, PGAM1P7, MIB1, UPRT, ZC3H11A, TBX18, TPBG, RP11-810O3.2, PCID2, RPL29P14, PRR14L,
CENPC, TCL1B, AP000769.1, SETX, RIF1, CTC-340A15.1, TP53BP1, SYTL2, ANKRD36C, TIMM23B, FAM216A, SLC5A3, EOGT, RP11-1305N21.3, HMGB1P21, HDAC9, AP004290.1, ZNF786, ERGIC2, ZNF35, NCOA2, DELE1, HSPE1P3, DST, ZNF814,
DNAAF9, HPSE2, ZNF446, PLA2G4E, BNIP3P5, ATF2, FAM219B, TEX21P, RP11-136H13.2, PARP2, DEMA1, CHD1, AGAP12P, PMS2P4, SYNE1, RP11-114G11.3, C2CD3, MBLAC2, ARMCX4, OR7E38P, MOCS2, TERF2, IQCF3, PCM1, MYCBP2,
CDC40, ADAMTS6, AC073333.1, IGHVII-30-43, TMEM138, UGT2B4, RP11-760D2.13, AC004824.1, AC004824.2, PIP5K1P2, SRRD, KMT2C, RP11-331F4.4, IGSF11, RP11-480I12.2, ITGAD, DGKE, RUFY3, C8orf44, FER, RAB11FIP1P1, AC008759.1, YIPF5, ZNF471, RP11-467J12.4,
IARS2, PROSER3, MTND2P16, BLOC1S6, RIPOR2, MAP9, NFAT5, TBC1D8B, CIAO1, RP11-307A17.2, CA5B, TET2, SDR16C6P, SRSF11, AC009238.6, BHMT2, TANC2, GOLGB1, SHPRH, DIRAS2, PKN2, SCLT1, AKT3, LRRIQ3, RPL7L1P10,
SLC1A2, RP11-730B22.1, CDH12, BIRC6, ZNF280D, CDC42BPA, AL645728.1, WASHC4, ZMYM4, SHOC1, DDX41, PPP4R2, OGA, RP13-580B18.1, RP11-63E16.1, SMG1, RP11-111F5.5, NECTIN4-AS1, CTD-2547L16.3, PTCD3, RBM17P4, RECQL, GPATCH2L, LYRM4, ANAPC1,
HSD17B7P2, RP1-69E11.3, CRNKL1, NAIP, PLEKHM3, SLC22A25, FGD5P1, CDK8, GDI2P2, RGPD5, TRAPPC12, APOC1P1, RP11-727A23.8, RP11-474L23.3, RP11-866E20.1, AAK1, TVP23BP1, RAP1BP2, ZBTB48, ZNF800, TPR, RP11-248C1.4, CCDC57, ODCP, TRIB2,
ENO1P3, RP1-21O18.3, UBR3, SECISBP2L, SDHDP2, SLFN12L, CTB-159G17.4, PIK3C3, OMG, TOGARAM1, AKAP8, ZSCAN30, PNPT1P1, NCOR1, CTB-159G17.3, RP1-128O3.6, RPL35P3, EIF4G3, TULP2, MSL1, ASH1L, UBR1, PCNX4, MKRN2OS, SLC2A11,
PPP4R1L, XRN1, CCDC82, RASL10B, PLEKHA1, MYO1F, APOOP5, RANBP2, VWCE, ZNF839, STEAP1, NEDD4, AC090154.1, ZBTB10, ATOSA, FAM106A, HYCC1, CPLANE1, ZRANB1, LRIG2, MTX3, USP24, SNRPCP11, NEK3, FAM50B
